Disease: Dementia
Species: Homo sapiens
Database: DisGeNET, curated associations
UMLS: C0497327
Class: Mental or Behavioral Dysfunction

Associated genes (17):
- APP (amyloid beta precursor protein): score 0.70; CTD, GENOMICS_ENGLAND; 3 papers
- TREM2 (triggering receptor expressed on myeloid cells 2): score 0.70; CTD, GENOMICS_ENGLAND; 2 papers
- GRN (granulin precursor): score 0.50; CTD; 2 papers
- MAPT (microtubule associated protein tau): score 0.50; CTD; 2 papers
- NOTCH3 (notch receptor 3): score 0.50; GENOMICS_ENGLAND; 1 papers
- PRNP (prion protein (Kanno blood group)): score 0.50; GENOMICS_ENGLAND; 2 papers
- PSEN2 (presenilin 2): score 0.50; GENOMICS_ENGLAND; 2 papers
- CST3 (cystatin C): score 0.46; GENOMICS_ENGLAND; 0 papers
- DNMT1 (DNA methyltransferase 1): score 0.45; CTD; 1 papers
- CP (ceruloplasmin): score 0.41; CTD; 1 papers
- HTRA1 (HtrA serine peptidase 1): score 0.40; GENOMICS_ENGLAND; 1 papers
- FUS (FUS DNA/RNA binding protein): score 0.38; GENOMICS_ENGLAND; 1 papers
- SLC6A3 (solute carrier family 6 member 3): score 0.36; CTD; 1 papers
- TYROBP (transmembrane immune signaling adaptor TYROBP): score 0.36; GENOMICS_ENGLAND; 2 papers
- CSF1R (colony stimulating factor 1 receptor): score 0.33; GENOMICS_ENGLAND; 1 papers
- COL4A1 (collagen type IV alpha 1 chain): score 0.31; GENOMICS_ENGLAND; 1 papers
- SLC9A8 (solute carrier family 9 member A8): score 0.30; CTD; 1 papers
